# MST1R (macrophage stimulating 1 receptor)

Organism: Homo sapiens
Source: KEA3, GTEx.coexp library
Content: genes co-expressed with the kinase across GTEx samples

Co-expressed genes (300):
CLEC2A, TLCD3A, DQX1, CHMP4C, LPIN3, POU2F3, PSAPL1, SLC39A2, SDCBP2, NKPD1, CTNND1, PLA2G10, CWH43, SMPDL3A, CAPN9, NIPAL1, FOXQ1, PRR15L, GJB3, PKP1, PPP1R13L, SP6, ESRP1, SDR42E1, ST6GALNAC1,
SACK1C, ELL3, CAPNS2, POF1B, AGR2, DNMBP, B4GALNT3, ANKRD22, DOK4, SLC9A1, BAIAP2L1, CYP2R1, IL36R, TRPM4, IL20RB, TET3, KLF3, TMEM45A, C19orf33, F11R, PTK6, SMPD3, SACK1G, CELSR1, ZNF440,
ZNF750, SBSN, GJB5, GFUS, SIPA1L3, PRSS8, C1orf116, RCC2, TFAP2C, PTPRF, EZR, AKR1B10, STK24, CA12, ETV3, CDH1, TMEM45B, DNM2, SH2D3A, LGALS7, TINCR, C3orf52, RASSF10, TFAP2A, CXADR,
ARHGEF5, SPINT1-AS1, ST14, IHH, KLK7, KRT12, ARHGEF35, LGALS3, TTC39B, EPHB3, SLC9A2, CERS3, DSC1, SGPL1, INAVA, LRIT2, KDF1, ABCA12, CASZ1, PROM2, KRTDAP, PGLYRP3, ARHGEF19, RNF43, DSC3,
RHBDL2, ALOX12B, PLPP2, JUP, CARD14, BNIPL, GPRIN2, MINK1, PIK3C2G, PLEKHG6, LINC00640, B3GNT6, PGAP2, NHSL3, AP1M2, CBLC, CTNNBIP1, RAPGEFL1, ACER1, BCL2L15, EPRS1, EDARADD, RAB25, COL17A1, CA2,
KRT1, ARHGEF16, PPFIBP2, CHP2, DEGS2, LYPD6B, PLEKHN1, TUFT1, FER1L6, CAPN8, VWA2, ELMO3, TMEM254, KRT80, PHETA1, F2RL1, DSP, ATP2C2-AS1, CLDN23, STX19, CLDN4, CYP4F12, B3GNT3, SLC44A4, LRRC1,
IL17RE, XKRX, SLC25A5, PRRG2, GALE, IL18, ERN2, GLOD4, PLA2G4F, RASSF6, VILL, IGSF9, ERBB2, GPX2, NHSL1, ATP10B, FXYD3, SACK1F, C1orf210, VSIG2, GRHL2, TMEM238L, HS3ST6, ATP8B1, TJP3,
KCNK7, SERPINA12, NMRAL2P, DEGS1, CDHR1, KRT8, ZNF57, VAV3, GJB4, GGT6, IGSF3, DMKN, CA13, LSR, ACVR2A, IL20RA, SLC35F2, ANO9, RNF39, TRIM29, PLA2G4E, TMEM54, EPS8L3, KRTCAP3, CAMSAP3,
LIPM, RASSF7, LIPH, EPHX3, CGN, CD2AP, CYP4F22, CRB3, PKP3, CDC42BPG, SMIM22, LAMB3, OR2A7, ESRP2, RDH12, SACK1H, BPIFC, SPTSSB, ADTRP, EDDM13, HR, EVPL, SERPINB5, LAD1, MICALL1,
RTCB, CORO2A, CDCP1, ABHD17C, ACVR1B, DSG1, CTSE, LGALSL, EIF6, WFDC5, C6orf132, SCAMP2, EPN3, MAPK13, KLC3, REEP4, RDH13, LIPK, RAB27B, TSPAN8, SPPL3, MUC1, MAL2, KLF5, GALNT3,
VAMP8, SDR9C7, KLK11, TMEM238, SACK1E, STAP2, OVOL2, KLF4, LINC01133, TNK1, TRIM31-AS1, REP15, AADACL2, LLGL2, LY6G6C, EFNA4, KRT10, MIR429, ADGRF2P, FERMT1, ZBTB7B, ATP2C2, SGPP2, FOXN1, LINC00511,
ERBB3, EXPH5, VDR, PERP, FARP2, ADGRF4, HMGCR, CCDC120, TP63, SPINT1, NECTIN4, PARD6G, SDC1, SACK1B, APH1A, NIPAL4, TGM5, CYP2S1, MYO5B, IRF6, SLC22A23, ANKRD35, EFNA3, C9orf152, RPS6KB2
